AGE-RELATED MACULAR DEGENERATION
Homo sapiens, Enrichr library GWAS Catalog 2025

Set type: genes mapped to variants associated with a trait
Resource: https://www.ebi.ac.uk/gwas

Genes (63):
ADAMTS9, APOE, ARMS2, ASPM, ATF6B, B3GLCT, BTBD16, C2, C3, CD34, CD46, CETP, CFB, CFH, CFHR1, CFHR2, CFHR3, CFHR4, CFHR5, CFI, COL10A1, COL8A1, DAPK3, DDR1, F13B,
FILIP1L, FRK, GLI2, GLI3, HERC2, HTRA1, IER3, IGFBP7, INHBB, KCNT2, LIPC, LRATD2, MBL2, NECTIN2, NELFE, NMRK2, NOA1, NOTCH4, PCF11, PLEKHA1, POLR2B, POSTN, RAB30, RAD51B, REST,
RREB1, SKIC2, SLC16A8, SYN3, TGFBR1, TIMP3, TNFRSF10A, TNXB, TOMM40, TRPC4, TYR, VEGFA, ZBTB41
